Allantoin degradation
Rattus norvegicus, PANTHER Pathway, Enrichment Map gene sets

Identifier: P02725
Note: members projected from human orthologs

Genes (1):
- Allc (allantoicase)
